microRNA set: PA2G4
Species: Homo sapiens
Database: miEAA, miRTarBase mature

microRNAs (20):
hsa-let-7b-5p, hsa-let-7e-5p, hsa-miR-146a-5p, hsa-miR-16-5p, hsa-miR-24-3p, hsa-miR-324-5p, hsa-miR-342-3p, hsa-miR-3611, hsa-miR-423-3p, hsa-miR-423-5p, hsa-miR-4694-3p, hsa-miR-484, hsa-miR-520d-5p, hsa-miR-524-5p, hsa-miR-6077, hsa-miR-615-3p, hsa-miR-7-5p, hsa-miR-744-5p, hsa-miR-92a-3p, hsa-miR-92b-3p
